GO term: integrin alphav-beta3 complex
Species: Sus scrofa
Database: Gene Ontology annotations
Description: An integrin complex that comprises one alphav subunit and one beta3 subunit.
Identifier: GO:0034683
Synonyms: alphav-beta3 integrin complex
Parent terms: is a integrin complex
Aspect: cellular component
Evidence codes: IEA electronic annotation

Genes annotated directly (2):
- ITGAV (integrin subunit alpha V): part of, IEA
- ITGB3 (integrin subunit beta 3): part of, IEA
